Organism: Homo sapiens
Source: Enrichr library BioPlex 2017
Set type: proteins that physically interact with the named protein or belong to its complex
Resource: http://bioplex.hms.harvard.edu/

Genes (11):
ATP6V0D2, ATP6V0A2, CTNNA3, ATP6V0E1, ATP6V0D1, EDA, ATP6AP2, VMA12, C3AR1, KIAA2013, ATP6V0C

Gene list: VMA21
